CL-34
Homo sapiens, Harmonizome dataset COSMIC Cell Line Gene CNV Profiles

cell line derived from large_intestine (Cancer Cell Line Encyclopedia)

Set type: cell line
Association: gene-cell line associations by copy number variation of gene across cell lines
Measurement: copy number variation by microarray

Low copy number (2):
- DUSP22 (dual specificity phosphatase 22)
- MACROD2-AS1 (MACROD2 antisense RNA 1)
